KRT76 (Homo sapiens): relations recorded in curated interaction databases

KRT76 interacts with AIRIM (IntAct/BioGRID) [PMID 32296183]; BMI1 (IntAct/BioGRID) [PMID 34316702]; C1orf216 (IntAct/BioGRID) [PMID 32296183]; CAMK2A (IntAct/BioGRID) [PMID 32296183]; CAND1 (IntAct/BioGRID) [PMID 21145461]; CCDC57 (IntAct/BioGRID) [PMID 32296183]; CDC37 (IntAct/BioGRID) [PMID 32296183]; CFAP206 (IntAct/BioGRID) [PMID 32296183]; COPS5 (IntAct/BioGRID) [PMID 21145461]; COPS6 (IntAct/BioGRID) [PMID 21145461]; CRK (BioGRID) [PMID 19380743]; CUL2 (IntAct/BioGRID) [PMID 21145461]; CUL3 (IntAct/BioGRID) [PMID 21145461]; CUL4A (IntAct/BioGRID) [PMID 21145461]; CUL4B (IntAct/BioGRID) [PMID 21145461]; DPPA3 (IntAct/BioGRID) [PMID 32296183]; EXOC8 (IntAct/BioGRID) [PMID 32296183]; FOXR2 (IntAct/BioGRID) [PMID 32296183]; FRS3 (IntAct/BioGRID) [PMID 32296183]; GABARAPL1 (IntAct) [PMID 20562859]; GABARAPL2 (IntAct) [PMID 20562859]; HEXIM1 (BioGRID) [PMID 29845934]; HGS (IntAct/BioGRID) [PMID 32296183]; INSIG1 (BioGRID) [PMID 32322062]; INSIG2 (BioGRID) [PMID 32322062].
KRT76 interacts with IPO11 (IntAct/BioGRID) [PMID 32296183]; IQUB (IntAct/BioGRID) [PMID 32296183]; KIFC3 (IntAct/BioGRID) [PMID 32296183]; KRT16 (IntAct/BioGRID) [PMID 32296183]; KRT20 (IntAct/BioGRID) [PMID 32296183]; KRT25 (IntAct/BioGRID) [PMID 32296183]; KRT27 (IntAct/BioGRID) [PMID 32296183]; KRT31 (IntAct/BioGRID) [PMID 32296183]; KRT36 (IntAct/BioGRID) [PMID 32296183]; KRT37 (IntAct/BioGRID) [PMID 32296183]; KRT38 (IntAct/BioGRID) [PMID 32296183]; KRT39 (IntAct/BioGRID) [PMID 32296183]; KRT40 (IntAct/BioGRID) [PMID 32296183]; KRT75 (IntAct/BioGRID) [PMID 32296183]; KRT86 (IntAct/BioGRID) [PMID 32296183]; LARP7 (BioGRID) [PMID 29845934]; LCA5L (IntAct/BioGRID) [PMID 32296183]; LMO4 (IntAct/BioGRID) [PMID 32296183]; MACROH2A1 (IntAct/BioGRID) [PMID 30021884]; MAP1LC3B (IntAct) [PMID 20562859]; MEPCE (BioGRID) [PMID 29845934]; MID2 (IntAct/BioGRID) [PMID 32296183]; MTUS2 (IntAct/BioGRID) [PMID 32296183]; NEDD8 (IntAct/BioGRID) [PMID 21145461]; NFKBID (IntAct/BioGRID) [PMID 32296183].
KRT76 interacts with POLR1C (IntAct/BioGRID) [PMID 32296183]; PRKN (BioGRID) [PMID 35256949]; RNF208 (BioGRID) [PMID 31862882]; RSPH14 (IntAct/BioGRID) [PMID 32296183]; TFCP2 (BioGRID) [PMID 31501420]; TNS2 (IntAct/BioGRID) [PMID 32296183]; TPT1 (IntAct) [PMID 27607350]; TRIM23 (IntAct/BioGRID) [PMID 32296183]; TRIM27 (IntAct/BioGRID) [PMID 32296183]; TRIM54 (IntAct/BioGRID) [PMID 32296183]; TSGA10 (IntAct/BioGRID) [PMID 32296183]; WASHC1 (BioGRID) [PMID 32296183]; YAP1 (BioGRID) [PMID 31501420]; ZNF655 (IntAct/BioGRID) [PMID 32296183].